# cellular response to iron ion

Organism: Pseudomonas aeruginosa PAO1
Source: Gene Ontology annotations
Aspect: biological process
Evidence codes: EXP inferred from experiment; IBA biological aspect of ancestor; IEP expression pattern

Any process that results in a change in state or activity of a cell (in terms of movement, secretion, enzyme production, gene expression, etc.) as a result of an iron ion stimulus.

Genes annotated directly (14):
- PA4156 (TonB-dependent receptor): involved in, EXP PMID:21546589
- pvdS (extracytoplasmic-function sigma-70 factor): involved in, EXP PMID:8633080
- nuoA2: involved in, EXP PMID:8633080
- pigA: involved in, EXP PMID:8633080
- PA3410 (ECF subfamily sigma-70 factor): involved in, EXP PMID:8633080
- PA4634 (hypothetical protein): involved in, EXP PMID:8633080
- fepC (ferric enterobactin transporter FepC): involved in, IBA
- PA4513 (oxidoreductase): involved in, EXP PMID:8633080
- phuR (heme/hemoglobin uptake outer membrane receptor PhuR): involved in, EXP PMID:10658665
- PA4471 (hypothetical protein): involved in, IEP PMID:9045799
- cyoE2: involved in, EXP PMID:8633080
- PA4515 (hydroxylase): involved in, EXP PMID:8633080
- pmpR (transcriptional regulator PmpR): involved in, EXP PMID:8633080
- PA0929 (two-component response regulator): involved in, EXP PMID:8633080

Identifier: GO:0071281
Synonyms: cellular response to iron
Parent terms: is a response to iron ion; is a cellular response to metal ion
